# myopathy, lactic acidosis, and sideroblastic anemia

Organism: Danio rerio
Source: Alliance of Genome Resources disease annotations
Evidence codes: IEA electronic annotation

A mitochondrial myopathy that is characterized by progressive exercise intolerance manifesting in childhood, onset of sideroblastic anaemia around adolescence, lactic acidaemia, and mitochondrial myopathy.

Associated genes (1):
- pus1 (pseudouridine synthase 1): implicated via orthology, IEA based on Pus1 (Mmu)

Further genes annotated to more specific terms (1):
yars2

Identifier: DOID:0080099
Synonyms: HEREDITARY SIDEROBLASTIC ANEMIA WITH MYOPATHY AND LACTIC ACIDOSIS; Mitochondrial myopathy and sideroblastic anemia; MLASA
Parent terms: is a mitochondrial myopathy; is a sideroblastic anemia
Child terms with annotated genes: myopathy, lactic acidosis, and sideroblastic anemia 1 (1); myopathy, lactic acidosis, and sideroblastic anemia 2 (1)
